cellular response to organic cyclic compound
Mus musculus, miEAA, miRPathDB GO Biological process mature

microRNAs (13):
- mmu-miR-135a-5p
- mmu-miR-135b-5p
- mmu-miR-151-3p
- mmu-miR-1a-3p
- mmu-miR-206-3p
- mmu-miR-222-3p
- mmu-miR-23b-3p
- mmu-miR-378b
- mmu-miR-463-3p
- mmu-miR-503-5p
- mmu-miR-532-5p
- mmu-miR-582-5p
- mmu-miR-677-5p
